transcription regulatory region DNA binding (GO:0044212)
Drosophila melanogaster, FlyEnrichr library GO Molecular Function 2018

Set type: genes annotated to a Gene Ontology molecular function

Genes (136):
Abd-B, amos, ash2, bin, bs, Cdk12, Cdk9, CG10147, CG10321, CG10431, CG10654, CG11695, CG11696, CG12219, CG12391, CG12942, CG14667, CG14711, CG15073, CG1647, CG16779, CG17328, CG17359, CG17612, CG17801,
CG17803, CG17806, CG18476, CG18764, CG2202, CG2712, CG2889, CG30020, CG3032, CG30431, CG31365, CG31388, CG31441, CG31875, CG4282, CG4318, CG4424, CG4707, CG4730, CG4854, CG5098, CG6791, CG6813, CG7101, CG7963,
CG8319, CG8388, CG9215, Chd64, CHES-1-like, ci, CoRest, Cph, CrebA, CSN4, ct, CTCF, da, dpn, Dref, E(spl)mgamma-HLH, E2f1, E2f2, EcR, Eip75B, erm, exd, fd3F, FoxK, ftz-f1,
Hers, Hinfp, Hr39, Hr96, hry, hth, htk, idc, Ino80, jigr1, jumu, Kdm3, ken, kipf, klu, lab, lz, mael, Mnn1, msl-1, MTF-1, NC2alpha, NC2beta, Nf-YA, Nf-YB,
Nnk, nonA, nonA-l, nub, Optix, p53, pan, peb, per, pnt, Pur-alpha, Rbf, Rbf2, Rbfox1, retn, ro, salm, salr, sd, Six4, sna, so, srp, Taf1, Taf2,
Taf7, Taf9, Tbp, Trf, Trf2, tx, Usf, usp, Zaf1, zfh2, zld
